Organism: Xenopus tropicalis
Source: Gene Ontology annotations
Aspect: biological process
Evidence codes: IBA biological aspect of ancestor; IEA electronic annotation

Genes annotated directly (1):
- drosha (drosha ribonuclease type III): acts upstream of or within, IEA

Genes annotated directly: involved in, IBA (6):
pum1, pum2, snip1, spout1, zc3h7a, zc3h7b

Further genes annotated to more specific terms (10):
ago2, ago3, ago4, blvrb, dgcr8, dicer1, lin28a, lin28b, srrt, tarbp2

GO term: miRNA processing
A process leading to the generation of a functional miRNA. Includes the cleavage of stem-loop RNA precursors into microRNAs (miRNAs). miRNAs are a class of small RNAs that primarily silence genes by blocking the translation of mRNA transcripts into protein, or by increasing the degradation of non-protein-coding RNA transcripts.
Identifier: GO:0035196
Synonyms: gene silencing by miRNA, production of miRNAs; microRNA biogenesis; microRNA processing; microRNA-mediated gene silencing, production of microRNAs; miRNA maturation; miRNA-mediated gene silencing, production of miRNAs
Parent terms: is a regulatory ncRNA processing
Child terms with annotated genes: primary miRNA processing (3); pre-miRNA processing (9)
